Organism: Drosophila melanogaster
Source: FlyEnrichr library GO Biological Process GeneRIF Predicted zscore
Set type: genes predicted for the term from their co-expression with genes already linked to it

Genes (20):
- Brf (Brf RNA polymerase III subunit)
- pon (partner of numb)
- Dg (Dystroglycan)
- Ge-1 (Ge-1)
- XNP (XNP)
- pzg (putzig)
- Spc105R (Spc105-related)
- sd (scalloped)
- kug (kugelei)
- Rok (Rho kinase)
- DCP2 (Decapping protein 2)
- Tollo (tollo)
- rod (rough deal)
- Hem (HEM-protein)
- Kdm2 (Lysine demethylase 2)
- Vang (Van Gogh)
- Wnt5 (Wnt oncogene analog 5)
- Lam (Lamin)
- Src42A (Src oncogene at 42A)
- pod1 (pod1 coronin)

Set: imaginal disc growth (GO:0007446)
